Gene list: UBTF human tf ARCHS4 coexpression
Species: Homo sapiens
Database: Enrichr library ARCHS4 TFs Coexp
Set type: genes whose expression correlates most with the named gene across public RNA-seq samples
Resource: http://amp.pharm.mssm.edu/archs4

Genes (299):
ABL1 ACIN1 ADAR ADD1 AKT1 ALYREF ANAPC2 ANKRD52 ANP32A APH1A ARFGAP1 ARHGDIA ARHGEF18 ARHGEF2 ASXL1 ATAD3A ATP13A1 ATP2A3 ATXN2L ATXN7L3 AXIN1 BAG6 BAZ2A BCL9L BLTP2
BOP1 BRD2 BTBD2 CABIN1 CAD CALR CAPN15 CARM1 CARMIL2 CCAR2 CCDC71 CENPB CHAF1A CHD3 CHD4 CHD8 CHERP CHTF8 CIC CIZ1 CLASRP CLCN7 CLUH CMTR1 CNOT1
CNOT3 CPSF1 CPSF7 CSK CSNK1G2 CTDSP2 DAZAP1 DCAF15 DDX17 DDX23 DDX39B DDX42 DDX54 DENND4B DGKZ DHX37 DHX38 DHX9 DIAPH1 DIDO1 DLST DNM2 DUS1L EDC4 EEF2
EIF3B EIF4G1 EML3 ERF FAM168B FAM53B FBRS FBRSL1 FBXL19 FLII FUS FZR1 GAK GANAB GATAD2A GCN1 GIGYF1 GIT1 GLYR1 GNB1 GNB2 GRK2 GRK6 GTF3C1 GTPBP6
HCFC1 HDAC1 HDAC7 HDGF HIRA HNRNPA3 HNRNPAB HNRNPD HNRNPL HNRNPM HNRNPU HNRNPUL1 HNRNPUL2 HNRNPUL2-BSCL2 HTT HUWE1 ILF3 INCENP INO80E INPPL1 INTS1 IPO4 IRAK1 IRF2BP1 ISY1-RAB43
JADE2 KDM2A KDM3B KDM5C KHNYN KHSRP KIFC1 KLF13 KLF16 KMT2B KMT2D KPNB1 LARP1 LDB1 LENG8 LMNB1 LMNB2 LSM14B MAML1 MAZ MCM2 MCM3AP MED12 MEN1 MINK1
MLEC MLLT6 MOGS MPRIP MTA1 MTA2 MYBBP1A MYBL2 MYH9 MYO9B NACC1 NCAPD2 NCOR2 NDOR1 NELFB NEURL4 NMT1 NOP14 NOP53 NOP9 NUMA1 NUP153 NUP210 OGFR PABPC1
PABPC4 PACS1 PBX2 PCNX3 PES1 PIEZO1 PKN1 PLCG1 POLG POLR2A POLRMT POM121 POM121C PPP1R9B PPP6R1 PRKCSH PRPF19 PRPF8 PRR12 PRRC2A PRRC2B PSMD3 PTBP1 RAB35 RABL6
RAD23B RAI1 RAPGEF1 RAVER1 RCC2 RECQL4 REPIN1 REXO1 RHOT2 RNF40 RNF44 RP11-2C24.9 RPL23AP42 RPL28 RPS6KA4 RPTOR RUSF1 SAFB SART1 SBF1 SCAF1 SCRIB SDF4 SEC16A SENP3
SEPTIN9 SERBP1 SETD1A SETD1B SF1 SF3A1 SF3B2 SFPQ SH3BP5L SKI SLC4A2 SMARCD1 SMARCD2 SMG5 SMPD4 SND1 SNRNP200 SNRNP70 SPINDOC SRCAP SREBF2 SRF SRRM2 SRRT SRSF1
SSRP1 STK11 STRN4 SUN2 SUPT5H SUPT6H SYMPK SZRD1 TAF15 TAOK2 TATDN2 TBC1D9B TCF3 TFDP1 TLE5 TMEM250 TMEM259 TNPO2 TRAF7 TRAPPC10 TRIM28 TRRAP TTLL12 TYK2 UBA1
UBP1 UPF1 USF2 USP19 USP5 USP7 VARS1 WDR5 WDR6 WDR81 WDR82 XAB2 YBX1 ZBTB12 ZC3H7B ZMIZ2 ZNF316 ZNF512B ZNF592 ZNF598 ZNF740 ZNF768 ZNF777 ZNF865
